microRNA set: roof of mouth development
Species: Mus musculus
Database: miEAA, miRPathDB GO Biological process mature

microRNAs (1):
- mmu-miR-211-5p
